Organism: Mus musculus
Source: Mouse Genome Informatics, Mammalian Phenotype annotations of single-gene genotypes

Genes whose perturbation gives this phenotype (1):
- Phox2b (paired-like homeobox 2b): Phox2b<tm1.1Heno>/Phox2b<+> PMID:22922260; Phox2b<tm2.1Heno>/Phox2b<+> PMID:22922260

Further genes annotated to more specific terms (2):
Ret, Sox10

Phenotype: decreased enteric neural crest cell number
a reduction in the number of neural crest cells that arise predominantly from the vagal region of the neural tube (vagal neural crest), adjacent to somites 1-7 and migrate rostro-caudally along the gastrointestinal tract to form two ganglionated plexuses of neurons and glial cells that comprise the enteric nervous system (ENS); a smaller proportion of ENCCs come from the sacral neural crest, caudal to somite 28, and migrate caudo-rostrally to colonize the distal gut
Identifier: MP:0013002
Synonyms: decreased ENCC number; decreased ENCDC number; decreased enteric neural crest-derived cell number; reduced ENCC number; reduced ENCDC number; reduced enteric neural crest cell number
Parent terms: is a decreased neural crest cell number; is a abnormal enteric neural crest cell morphology
Child terms with annotated genes: absent enteric neural crest cell (2)
